Organism: Mus musculus
Source: CellMarker 2.0
Tissue: Kidney
Condition: normal

Marker genes (5):
- Atp6v0d2 (ATPase, H+ transporting, lysosomal V0 subunit D2): experiment (PMID 33859189, 35230973)
- Atp6v1b1 (ATPase, H+ transporting, lysosomal V1 subunit B1): experiment (PMID 35230973)
- Atp6v1g3 (ATPase, H+ transporting, lysosomal V1 subunit G3): experiment (PMID 31689386, 33859189)
- Foxi1 (forkhead box I1): experiment (PMID 35230973)
- Slc26a4 (solute carrier family 26, member 4): experiment (PMID 35230973)

Cell type: Intercalated cell, Kidney
Cell Ontology: CL:0005010
Papers: Single-Cell Profiling Reveals Sex, Lineage, and Regional Diversity in the Mouse Kidney. Developmental cell 2019 (PMID 31689386) | Single-Cell Profiling of AKI in a Murine Model Reveals Novel Transcriptional Signatures, Profibrotic Phenotype, and Epithelial-to-Stromal Crosstalk. Journal of the American Society of Nephrology : JASN 2020 (PMID 33115917) | Single cell regulatory landscape of the mouse kidney highlights cellular differentiation programs and disease targets. Nature communications 2021 (PMID 33859189) | Snapshots of nascent RNA reveal cell- and stimulus-specific responses to acute kidney injury. JCI insight 2022 (PMID 35230973)
